diphthamide deficiency syndrome
Danio rerio, Alliance of Genome Resources disease annotations

An inherited metabolic disorder characterized by global developmental delay, short stature, dysmorphic craniofacial features, and sparse hair that has material basis in deficient diphthamidylation of the eukaryotic translation Elongation Factor 2 protein (gene: EEF2).

Identifier: DOID:0070476
Synonyms: craniofacial dysplasia-short stature-ectodermal anomalies-intellectual disability syndrome; DEDSSH; developmental delay with short stature, dysmorphic facial features, and sparse hair
Parent terms: is a autosomal recessive disease; is a hypotrichosis; is a Dwarfism; is a Developmental Disabilities; is a amino acid metabolic disorder
Child terms with annotated genes: diphthamide deficiency syndrome 1 (1); diphthamide deficiency syndrome 2 (1); neurodevelopmental disorder with short stature, prominent forehead, and feeding difficulties (1)
Evidence codes: IEA electronic annotation

Associated genes (2):
- dph1 (diphthamide biosynthesis 1): implicated via orthology, IEA based on DPH1 (Sce)
- dph2 (diphthamide biosynthesis 2): implicated via orthology, IEA based on DPH2 (Sce)

Further genes annotated to more specific terms (1):
- dph5 (diphthamide biosynthesis 5)
